TG(15:0/o-18:0/20:3n6)
Homo sapiens, Harmonizome dataset HMDB Metabolites of Enzymes

Link: http://www.hmdb.ca/metabolites/HMDB43818
Set type: metabolite
Association: protein-metabolite associations by manual literature curation
Measurement: association by literature curation

Genes (34):
APOA1, APOA4, APOA5, APOB, APOC3, APOE, CD36, CEL, CES1, CETP, CPT1A, CPT1B, CPT2, DGAT1, DGAT2, LIPA, LIPC, LIPE, LIPF, LIPG, LPL, MGLL, MOGAT1, MOGAT2, MOGAT3,
MTTP, P4HB, PLB1, PNLIP, PNLIPRP1, PNLIPRP2, PNPLA3, PNPLA4, SLC27A1
